Gene set: His Bundle Cells
Species: Homo sapiens
Database: Enrichr library PanglaoDB Augmented 2021
Set type: marker genes of a cell type
Resource: https://panglaodb.se/

Genes (98):
- ABI2 (abl interactor 2)
- ADAMTS9 (ADAM metallopeptidase with thrombospondin type 1 motif 9)
- ADGRL2 (adhesion G protein-coupled receptor L2)
- AKAP12 (A-kinase anchoring protein 12)
- ALDH7A1 (aldehyde dehydrogenase 7 family member A1)
- AMOTL1 (angiomotin like 1)
- ANK2 (ankyrin 2)
- ANTXR1 (ANTXR cell adhesion molecule 1)
- APBB2 (amyloid beta precursor protein binding family B member 2)
- ARHGEF10 (Rho guanine nucleotide exchange factor 10)
- BMPR1A (bone morphogenetic protein receptor type 1A)
- CACNA2D1 (calcium voltage-gated channel auxiliary subunit alpha2delta 1)
- CALD1 (caldesmon 1)
- CDH11 (cadherin 11)
- CHST3 (carbohydrate sulfotransferase 3)
- COL4A1 (collagen type IV alpha 1 chain)
- COL4A2 (collagen type IV alpha 2 chain)
- CSRP2 (cysteine and glycine rich protein 2)
- DENND2A (DENN domain containing 2A)
- DIXDC1 (DIX domain containing 1)
- DPYSL3 (dihydropyrimidinase like 3)
- DZIP1 (DAZ interacting zinc finger protein 1)
- EDNRA (endothelin receptor type A)
- EML1 (EMAP like 1)
- ENAH (ENAH actin regulator)
- FARP1 (FERM, ARH/RhoGEF and pleckstrin domain protein 1)
- FBLN1 (fibulin 1)
- FBN1 (fibrillin 1)
- FBXL7 (F-box and leucine rich repeat protein 7)
- FERMT2 (FERM domain containing kindlin 2)
- FGF2 (fibroblast growth factor 2)
- FIGN (fidgetin, microtubule severing factor)
- FKBP10 (FKBP prolyl isomerase 10)
- FLRT2 (fibronectin leucine rich transmembrane protein 2)
- FSTL1 (follistatin like 1)
- GJA1 (gap junction protein alpha 1)
- GJA5 (gap junction protein alpha 5)
- GJC1 (gap junction protein gamma 1)
- GLI2 (GLI family zinc finger 2)
- GPR161 (G protein-coupled receptor 161)
- GUCY1A2 (guanylate cyclase 1 soluble subunit alpha 2)
- IL17RD (interleukin 17 receptor D)
- ITSN1 (intersectin 1)
- KCNK3 (potassium two pore domain channel subfamily K member 3)
- LAMA4 (laminin subunit alpha 4)
- LAMB1 (laminin subunit beta 1)
- LARP6 (La ribonucleoprotein 6, translational regulator)
- LIFR (LIF receptor subunit alpha)
- LIMCH1 (LIM and calponin homology domains 1)
- LRCH2 (leucine rich repeats and calponin homology domain containing 2)
- LRRC49 (leucine rich repeat containing 49)
- MAGI1 (membrane associated guanylate kinase, WW and PDZ domain containing 1)
- MAP1B (microtubule associated protein 1B)
- MCAM (melanoma cell adhesion molecule)
- MPDZ (multiple PDZ domain crumbs cell polarity complex component)
- MYH10 (myosin heavy chain 10)
- NAV1 (neuron navigator 1)
- NCKAP1 (NCK associated protein 1)
- NES (nestin)
- NFASC (neurofascin)
- NOVA2 (NOVA alternative splicing regulator 2)
- NTM (neurotrimin)
- OBSL1 (obscurin like cytoskeletal adaptor 1)
- PAPPA (pappalysin 1)
- PARVA (parvin alpha)
- PCDH18 (protocadherin 18)
- PDE10A (phosphodiesterase 10A)
- PDLIM3 (PDZ and LIM domain 3)
- PHLDB1 (pleckstrin homology like domain family B member 1)
- POPDC1 (popeye domain cAMP effector 1)
- PPFIBP1 (PPFIB scaffold protein 1)
- PRKAA2 (protein kinase AMP-activated catalytic subunit alpha 2)
- PTPN14 (protein tyrosine phosphatase non-receptor type 14)
- PTPN21 (protein tyrosine phosphatase non-receptor type 21)
- PTPRG (protein tyrosine phosphatase receptor type G)
- PYGO1 (pygopus family PHD finger 1)
- RASSF8 (Ras association domain family member 8)
- RBMS3 (RNA binding motif single stranded interacting protein 3)
- RNF150 (ring finger protein 150)
- RUNX1T1 (RUNX1 partner transcriptional co-repressor 1)
- SCHIP1 (schwannomin interacting protein 1)
- SEMA6D (semaphorin 6D)
- SFRP1 (secreted frizzled related protein 1)
- SLC16A2 (solute carrier family 16 member 2)
- SLIT2 (slit guidance ligand 2)
- SLIT3 (slit guidance ligand 3)
- SYDE1 (synapse defective Rho GTPase activating protein 1)
- TACC2 (transforming acidic coiled-coil containing protein 2)
- TENM3 (teneurin transmembrane protein 3)
- THY1 (Thy-1 cell surface antigen)
- TJP1 (tight junction protein 1)
- TMEM47 (transmembrane protein 47)
- TPM1 (tropomyosin 1)
- TYRO3 (TYRO3 protein tyrosine kinase)
- WWTR1 (WW domain containing transcription regulator 1)
- ZBTB8A (zinc finger and BTB domain containing 8A)
- ZNF462 (zinc finger protein 462)
- ZNF532 (zinc finger protein 532)
